Organism: Escherichia coli K-12
Source: Gene Ontology annotations
Aspect: biological process
Evidence codes: IDA direct assay; IMP mutant phenotype; TAS traceable author statement

Genes annotated directly (2):
- fepA (ferric enterobactin outer membrane transporter): acts upstream of or within, IDA PMID:139147; IMP PMID:2201687; IMP PMID:9114029
- tonB (Ton complex subunit TonB): acts upstream of or within, TAS PMID:1854585

GO term: colicin transport
The directed movement of a colicin into, out of or within a cell, or between cells, by means of some agent such as a transporter or pore. Colicins are a group of antibiotics produced by E. coli and related species that are encoded by a group of naturally occurring plasmids, e.g. Col E1.
Identifier: GO:0042914
Parent terms: is a bacteriocin transport
